Organism: Homo sapiens
Source: Harmonizome dataset HMDB Metabolites of Enzymes
Set type: metabolite
Association: protein-metabolite associations by manual literature curation
Measurement: association by literature curation

Genes (34):
APOA1, APOA4, APOA5, APOB, APOC3, APOE, CD36, CEL, CES1, CETP, CPT1A, CPT1B, CPT2, DGAT1, DGAT2, LIPA, LIPC, LIPE, LIPF, LIPG, LPL, MGLL, MOGAT1, MOGAT2, MOGAT3,
MTTP, P4HB, PLB1, PNLIP, PNLIPRP1, PNLIPRP2, PNPLA3, PNPLA4, SLC27A1

Set: TG(18:4(6Z,9Z,12Z,15Z)/18:0/20:4(8Z,11Z,14Z,17Z))
Link: http://www.hmdb.ca/metabolites/HMDB55376
